H1-6 (H1.6 linker histone, cluster member)
Homo sapiens, TFLink, small- and large-scale evidence

Targets (441):
ABCD4, ACBD3, ACBD6, ACHE, ACTA1, ACTR3C, ADAMTS15, ADAT2, ADCY7, ADM5, AFAP1L2, AFDN, AIMP1, AKR1E2, AKT2, ALDH7A1, ALG12, ALKBH3, ALOX12B, AMZ2, ANKRD13B, ANP32E, ANXA4, AP2S1, APLP1,
ARFGAP2, ARFIP1, ARHGEF1, ARMC8, ASXL1, ATF3, ATF5, ATG2B, ATP1B1, ATXN1, ATXN7L1, AURKA, AURKAIP1, AVPR1A, B4GALT7, BCAT2, BLCAP, C19orf47, C19orf48P, C1orf226, C1orf56, C6orf120, C9orf43, CA11, CA4,
CALM1, CALM2, CALM3, CALR, CAPN1, CASKIN2, CATSPERG, CCDC124, CCDC175, CCDC88C, CCN1, CCNK, CD81, CDHR3, CDK13, CDK9, CEACAM1, CEACAM21, CELF1, CEP57, CHD1L, CHRNA2, CIC, CNBD2, CNTN2,
COA4, COL1A1, COPS7B, COQ8A, CORO7, COX20, CPEB3, CPNE1, CRIP1, CROCC, CRYGN, CSTF1, CXorf58, CYP2S1, CYTH2, DCAF5, DDHD1, DDR1, DHX32, DLST, DMAC2, DMRTC2, DNMT3B, DNTTIP1, DPM1,
DPY19L3, DUSP6, DYNLRB1, ECH1, ECI2, EEF1A1, EEF1E1, EGLN2, EHHADH, EIF2B2, EIF2D, EMC10, EML1, EPB41L2, EPS8L1, EPSTI1, ESYT3, EWSR1, FABP5, FAM76B, FBRS, FBXO28, FCRLB, FFAR1, FIZ1,
FLCN, FLOT1, FOS, FOXM1, FOXQ1, FRMD1, GARIN5A, GCNA, GEMIN7, GIT1, GMDS, GMFB, GNA12, GNG4, GPBP1, GPT, GSE1, GSTZ1, GTF3C6, HEXIM1, HMGB1, HNRNPK, HNRNPU, HOXA10, HP1BP3,
HRH3, HSPA6, HSPA9, ICA1L, IGHMBP2, IGSF9, IL4I1, INKA2, INO80E, INTS3, IPO13, IQCE, IRGQ, ITGAM, ITIH3, ITPKB, JARID2, KCNB1, KCNG1, KCNQ2, KDM4C, KEAP1, KIF25, KLHL8, KLK3,
KLK6, KMT5C, KYAT1, LAMP1, LAMTOR2, LARP1, LEKR1, LFNG, LGALS8, LHX9, LIG1, LIN9, LIPE, LPIN3, LRRC37A3, LRRC61, LRRC8A, LSM14A, LYPD4, LYPD5, MAGIX, MAP3K10, MAP4K5, MAPDA, MAPKAPK5,
MAPT, MARK4, MATCAP2, MBNL3, MGAT5B, MINK1, MOCS3, MORF4L2, MPND, MPZL1, MRPL21, MRPS15, MT4, MTARC2, NAPA, NAPSA, NBPF1, NDUFV2, NECTIN2, NEGR1, NEK2, NEK9, NFKBIB, NFKBID, NHLH1,
NIT1, NNAT, NOM1, NOS1AP, NOSIP, NPHS1, NRBP2, NSL1, NT5C2, NTRK1, NUDC, NUP62, NVL, OSBPL2, OTOF, OVOL3, PAAF1, PABPC4, PACS1, PACS2, PAFAH1B2, PAQR6, PARP12, PCIF1, PCK1,
PCM1, PDE6D, PDSS1, PEAR1, PEX3, PHACTR1, PHF19, PHF2, PHF5A, PHLDA1, PIGC, PIGQ, PITHD1, PLA2G6, PLK3, PLSCR1, PMP22, POLE3, PPOX, PPP1R12C, PPP1R18, PPP1R36, PPP2R5C, PPP4R3B, PPP5C,
PRELID3B, PRKCH, PROX1, PRR12, PRRC2C, PRRG2, PRSS27, PSG4, PSMC3, PTPMT1, PTPN21, QPCT, QTGAL, RAB29, RABAC1, RAPGEF1, RASGRP4, RBM15, RBM42, RDH13, REXO4, RGL2, RGS11, RGS9BP, RHBDD3,
RHNO1, RMI1, RNF213, RPF1, RPL13, RPL18A, RPL26, RPS16, RPS3, RPS4X, RRP15, RTEL1, RTEL1-TNFRSF6B, SCAMP4, SCAND1, SEC16B, SELENBP1, SELENOW, SETD3, SGCA, SH2D2A, SH3BP5, SHKBP1, SIGLEC11, SIRT2,
SLC13A3, SLC1A5, SLC2A1, SLC30A10, SLC44A2, SLC50A1, SLC7A6, SLC9A1, SLFN13, SMARCD3, SMIM8, SMOX, SNRNP40, SNRNP70, SNRPF, SOCS4, SOD2, SPG7, SPTBN4, SRP14, SRRM5, SRSF5, SS18L2, SSR4, STARD10,
STMN3, STX16, STX16-NPEPL1, STX18, SUPT5H, SYCP1, SYTL2, SYTL4, TAB2, TAF5L, TATDN3, TBC1D17, TBCK, TBXT, TCP11L2, TEDC1, TFAP2A, TFDP3, TIPRL, TM9SF1, TMEM147, TMEM165, TMEM179, TMEM185B, TMEM222,
TMEM269, TMEM9, TMPRSS4, TMPRSS6, TP53BP2, TRA2B, TRMT1, TRUB1, TTC39A, TTC7B, TUBG1, TUFT1, TULP3, TXNDC15, UBE2I, UCMA, UCP2, UNC119, URB2, USE1, USP40, VCPKMT, VPS11, VPS33A, VRK3,
VRTN, VSX1, WASHC4, WDHD1, WDR27, WDR47, WFDC3, XRN2, ZBTB18, ZBTB45, ZBTB46, ZBTB47, ZBTB7B, ZC3H15, ZCCHC4, ZHX3, ZNF146, ZNF180, ZNF181, ZNF200, ZNF234, ZNF263, ZNF283, ZNF302, ZNF415,
ZNF473, ZNF524, ZNF552, ZNF564, ZNF565, ZNF570, ZNF573, ZNF576, ZNF614, ZNF649, ZNF701, ZNF780A, ZNF783, ZNF813, ZSCAN18, ZSCAN22
